Organism: Homo sapiens
Source: miEAA, NPInter precursor

microRNAs (1):
- hsa-mir-122

microRNA set: NONHSAG049104
